Gene list: TERF2
Species: Homo sapiens
Database: Enrichr library BioPlex 2017
Set type: proteins that physically interact with the named protein or belong to its complex
Resource: http://bioplex.hms.harvard.edu/

Genes (14):
TADA2B CAVIN1 HEXA POT1 XAGE1A FBL TINF2 DDX39A TEX264 CCDC106 ARL4C PRPF40A FGFRL1 ARL4D
